Increased Circulating LDL Cholesterol Level MP:0000182
Mus musculus, Enrichr library MGI Mammalian Phenotype Level 4 2024

Set type: genes associated with a phenotype
Resource: http://www.informatics.jax.org/

Genes (70):
- Apobec1 (apolipoprotein B mRNA editing enzyme, catalytic polypeptide 1)
- Ldlrap1 (low density lipoprotein receptor adaptor protein 1)
- Ferry3 (FERRY endosomal RAB5 effector complex subunit 3)
- Pltp (phospholipid transfer protein)
- Gcgr (glucagon receptor)
- Nr1h3 (nuclear receptor subfamily 1, group H, member 3)
- Tecr (trans-2,3-enoyl-CoA reductase)
- Apoe (apolipoprotein E)
- Samd4 (sterile alpha motif domain containing 4)
- Ehmt1 (euchromatic histone methyltransferase 1)
- Eps15 (EGFR pathway substrate 15)
- Mecp2 (methyl CpG binding protein 2)
- Col6a3 (collagen, type VI, alpha 3)
- THUMPD3-AS1
- Reg3g (regenerating islet-derived 3 gamma)
- Nr1d1 (nuclear receptor subfamily 1, group D, member 1)
- Duoxa2 (dual oxidase maturation factor 2)
- Mbtps1 (membrane-bound transcription factor peptidase, site 1)
- Kcne3 (potassium voltage-gated channel, Isk-related subfamily, gene 3)
- Galnt11 (polypeptide N-acetylgalactosaminyltransferase 11)
- Csnk1g3 (casein kinase 1, gamma 3)
- Bmal1 (basic helix-loop-helix ARNT like 1)
- Cebpa (CCAAT/enhancer binding protein alpha)
- Slc3a1 (solute carrier family 3, member 1)
- Ldlr (low density lipoprotein receptor)
- Cdca8 (cell division cycle associated 8)
- Usp11 (ubiquitin specific peptidase 11)
- Scarb1 (scavenger receptor class B, member 1)
- Fgd4 (FYVE, RhoGEF and PH domain containing 4)
- Mtor (mechanistic target of rapamycin kinase)
- Nr0b1 (nuclear receptor subfamily 0, group B, member 1)
- Apob (apolipoprotein B)
- Ampd2 (adenosine monophosphate deaminase 2)
- Gpr12 (G-protein coupled receptor 12)
- Nos3 (nitric oxide synthase 3, endothelial cell)
- Irgm1 (immunity-related GTPase family M member 1)
- Oxtr (oxytocin receptor)
- Glra4 (glycine receptor, alpha 4 subunit)
- Serpina12 (serine (or cysteine) peptidase inhibitor, clade A (alpha-1 antiproteinase, antitrypsin), member 12)
- Lipa (lipase A, lysosomal acid type)
- Dars2 (aspartyl-tRNA synthetase 2 (mitochondrial))
- Cspg4 (chondroitin sulfate proteoglycan 4)
- Cpe (carboxypeptidase E)
- Lrp6 (low density lipoprotein receptor-related protein 6)
- Ap2a2 (adaptor-related protein complex 2, alpha 2 subunit)
- Lmna (lamin A)
- Scp2 (sterol carrier protein 2, liver)
- Lepr (leptin receptor)
- Ffar4 (free fatty acid receptor 4)
- Flvcr2 (feline leukemia virus subgroup C cellular receptor 2)
- Pon1 (paraoxonase 1)
- Sirt3 (sirtuin 3)
- Pon3 (paraoxonase 3)
- Lep (leptin)
- Echdc1 (enoyl Coenzyme A hydratase domain containing 1)
- Bbs4 (Bardet-Biedl syndrome 4)
- Trappc9 (trafficking protein particle complex 9)
- Smyd2 (SET and MYND domain containing 2)
- Ak4 (adenylate kinase 4)
- Uox (urate oxidase)
- Tchp (trichoplein, keratin filament binding)
- Slc2a8 (solute carrier family 2, (facilitated glucose transporter), member 8)
- Cav3 (caveolin 3)
- Lcn2 (lipocalin 2)
- Cmklr2 (chemerin chemokine-like receptor 2)
- Kif13b (kinesin family member 13B)
- Phf8 (PHD finger protein 8)
- Snx8 (sorting nexin 8)
- Tm9sf4 (transmembrane 9 superfamily member 4)
- Pdzk1 (PDZ domain containing 1)
